# pyrimidine nucleotide binding

Organism: Canis lupus familiaris
Source: Gene Ontology annotations
Aspect: molecular function
Evidence codes: IEA electronic annotation

Binding to a pyrimidine nucleotide, a pyrimidine nucleoside esterified with (ortho)phosphate.

Genes annotated directly (1):
- NT5C (5', 3'-nucleotidase, cytosolic): enables, IEA

Further genes annotated to more specific terms (1):
- MTPAP (mitochondrial poly(A) polymerase)

Identifier: GO:0019103
Parent terms: is a nucleotide binding
Child terms with annotated genes: pyrimidine ribonucleotide binding (1)
